GO term: oxytocin receptor activity
Species: Rattus norvegicus
Database: Gene Ontology annotations
Description: Combining with oxytocin to initiate a change in cell activity.
Identifier: GO:0004990
Parent terms: is a G protein-coupled peptide receptor activity
Aspect: molecular function
Evidence codes: IBA biological aspect of ancestor; IDA direct assay; IEA electronic annotation; IMP mutant phenotype; ISO sequence orthology

Genes annotated directly (1):
- Oxtr (oxytocin receptor): enables, IMP PMID:10497238; IDA PMID:15821089; IDA PMID:19560475; IEA; 2 more
